# CLK3 (CDC like kinase 3)

Organism: Homo sapiens
Source: KEA3, NetworKIN library
Content: substrates predicted by NetworKIN

Predicted substrates (12):
- ATM (ATM serine/threonine kinase)
- ATR (ATR checkpoint kinase)
- CDC25A (cell division cycle 25A)
- CLK3 (CDC like kinase 3)
- DSG1 (desmoglein 1)
- FANCD2 (FA complementation group D2)
- FANCM (FA complementation group M)
- IMMT (inner membrane mitochondrial protein)
- MTOR (mechanistic target of rapamycin kinase)
- PRKDC (protein kinase, DNA-activated, catalytic subunit)
- SFN (stratifin)
- SMG1 (SMG1 nonsense mediated mRNA decay associated PI3K related kinase)
